regulation of oxygen metabolic process
Gallus gallus, Gene Ontology annotations

Any process that modulates the frequency, rate or extent of oxygen metabolic process.

Identifier: GO:2000374
Synonyms: regulation of diatomic oxygen metabolic process; regulation of oxygen metabolism
Parent terms: is a regulation of metabolic process
Regulates: regulates oxygen metabolic process
Aspect: biological process
Evidence codes: IEA electronic annotation

Genes annotated directly (1):
- RNF34 (ring finger protein 34): involved in, IEA
